# TG(20:3n6/24:0/22:2(13Z,16Z))

Organism: Homo sapiens
Source: Harmonizome dataset HMDB Metabolites of Enzymes
Set type: metabolite
Association: protein-metabolite associations by manual literature curation
Measurement: association by literature curation

Genes (34):
LIPG MOGAT1 APOA1 LIPE CEL MOGAT2 CD36 LIPC APOB DGAT1 LPL CPT2 CPT1B P4HB CETP DGAT2 APOA5 CES1 APOC3 MTTP PNPLA4 APOE MOGAT3 LIPA LIPF
PNLIPRP2 PNLIP CPT1A APOA4 PNLIPRP1 MGLL SLC27A1 PNPLA3 PLB1

Link: http://www.hmdb.ca/metabolites/HMDB53727
